# Dmpk

Organism: Mus musculus
Source: miEAA, NPInter mature

microRNAs (44):
mmu-miR-103-3p, mmu-miR-107-3p, mmu-miR-129-2-3p, mmu-miR-130b-3p, mmu-miR-149-5p, mmu-miR-15a-5p, mmu-miR-15b-5p, mmu-miR-16-5p, mmu-miR-183-5p, mmu-miR-186-5p, mmu-miR-1907, mmu-miR-193a-3p, mmu-miR-193b-3p, mmu-miR-195a-5p, mmu-miR-199a-5p, mmu-miR-199b-5p, mmu-miR-22-3p, mmu-miR-301a-3p, mmu-miR-301b-3p, mmu-miR-3064-5p, mmu-miR-3085-3p, mmu-miR-322-5p, mmu-miR-338-3p, mmu-miR-339-5p, mmu-miR-34b-5p,
mmu-miR-34c-5p, mmu-miR-365-3p, mmu-miR-449a-5p, mmu-miR-449b, mmu-miR-449c-5p, mmu-miR-497a-5p, mmu-miR-503-5p, mmu-miR-615-3p, mmu-miR-6240, mmu-miR-6341, mmu-miR-6342, mmu-miR-6353, mmu-miR-6382, mmu-miR-6389, mmu-miR-6419, mmu-miR-670-3p, mmu-miR-721, mmu-miR-7239-3p, mmu-miR-760-3p
